TAL1 (TAL bHLH transcription factor 1, erythroid differentiation factor)
Homo sapiens, TransmiR v3, literature

Activated microRNAs (5):
- hsa-mir-29c: PMID 23857984
- hsa-mir-181a: PMID 23857984
- hsa-mir-451: PMID 26990877
- hsa-mir-26a: PMID 23857984
- hsa-mir-144: PMID 26990877

Repressed microRNAs (10):
- hsa-mir-19b-1: K562, ChIP; K562;HEK-293T;Jurkat, ChIP; PMID 33293632
- hsa-mir-18a: K562, ChIP; PMID 33293632
- hsa-mir-146b: PMID 23448994
- hsa-mir-19a: K562;HEK-293T;Jurkat, ChIP; K562, ChIP; PMID 33293632
- hsa-mir-92-1: K562;HEK-293T;Jurkat, ChIP; PMID 33293632
- hsa-mir-18: K562;HEK-293T;Jurkat, ChIP; PMID 33293632
- hsa-mir-20a: K562;HEK-293T;Jurkat, ChIP; K562, ChIP; PMID 33293632
- hsa-mir-620: PMID 23857984
- hsa-mir-17: K562;HEK-293T;Jurkat, ChIP; K562, ChIP; PMID 33293632
- hsa-mir-92a-1: K562, ChIP; PMID 33293632

microRNAs reported both ways (1):
- hsa-mir-223: feedback loop; PMID 23857984, 23448994
